cytokine receptor binding
Rattus norvegicus, Gene Ontology annotations

Binding to a cytokine receptor.

Identifier: GO:0005126
Synonyms: hematopoietin/interferon-class (D200-domain) cytokine receptor binding
Parent terms: is a signaling receptor binding
Child terms with annotated genes: interleukin-33 receptor binding (1); ciliary neurotrophic factor receptor binding (7); erythropoietin receptor binding (2); granulocyte macrophage colony-stimulating factor receptor binding (1); granulocyte colony-stimulating factor receptor binding (2); growth hormone receptor binding (7); type I interferon receptor binding (9); type II interferon receptor binding (2); interleukin-2 receptor binding (5); interleukin-3 receptor binding (2); interleukin-4 receptor binding (3); interleukin-5 receptor binding (2); interleukin-6 receptor binding (7); interleukin-7 receptor binding (2); interleukin-9 receptor binding (1); interleukin-10 receptor binding (1); interleukin-11 receptor binding (1); interleukin-12 receptor binding (5); interleukin-13 receptor binding (1); leukemia inhibitory factor receptor binding (3); oncostatin-M receptor binding (2); prolactin receptor binding (21); interleukin-1 receptor binding (16); interleukin-1 receptor antagonist activity (1); macrophage colony-stimulating factor receptor binding (3); transforming growth factor beta receptor binding (27); neurotrophin receptor binding (14); vascular endothelial growth factor receptor binding (13); stem cell factor receptor binding (4); interleukin-15 receptor binding (1); interleukin-28 receptor binding (1); tumor necrosis factor receptor superfamily binding (42); chemokine receptor binding (69); interleukin-18 receptor binding (1); interleukin-20 receptor binding (1); interleukin-22 receptor binding (1); interleukin-23 receptor binding (2); interleukin-27 receptor binding (2)
Aspect: molecular function
Evidence codes: IBA biological aspect of ancestor; IEA electronic annotation; IPI physical interaction; ISO sequence orthology

Genes annotated directly (8):
- Ddt (D-dopachrome tautomerase): enables, ISO
- Ifnb1 (interferon beta 1): enables, IEA; ISO
- Il12b (interleukin 12B): contributes to, ISO
- Il17f (interleukin 17F): enables, IEA; ISO
- Il21 (interleukin 21): enables, IEA; ISO
- Il31 (interleukin 31): enables, ISO
- Mif (macrophage migration inhibitory factor): enables, ISO
- Ptpn6 (protein tyrosine phosphatase, non-receptor type 6): enables, IPI with Csf1r PMID:11157073; IPI with Egfr PMID:11157073

Genes annotated directly: enables, IEA (25):
LOC134487077, Ifna16l1, Ifne, Ifna2, Ifnk, Jak2, Ifna4l2, LOC134487075, Ifna4, Il4, Il15, Ifna1, Il7, Il13, LOC134487076, Ifna4l1, LOC120103159, Ifna1l1, LOC100912356, LOC120103160, LOC120103163, LOC100909643, LOC100912314, LOC120103158, Ifna5

Genes annotated directly: enables, IBA (4):
- Cish (cytokine inducible SH2-containing protein)
- Socs1 (suppressor of cytokine signaling 1)
- Socs2 (suppressor of cytokine signaling 2)
- Socs3 (suppressor of cytokine signaling 3)

Further genes annotated to more specific terms (253):
Smad6, Il1rn, Cxcl16, Stat3, Smurf2, Cd2ap, Cxcl13, Ltb, Il1b, Il20, Defb39, Fem1b, Tgfbr3, Ripk1, Cxcl6, Babam2, Il23a, Cxcl14, Shc1, Gata3, Snx6, Crlf1, Ccrl2, Traf3, Ccl25,
Timm50, Ccl6, Prl7c1, Tmbim1, Ccl17, Csf2, Irak1, Cxcl9, Fgf5, Cxcl12, Efna5, Ccr2, Il27, Itch, Traf6, Lrg1, Vegfc, Traf4, Tgfbr1, Spred2, Prl7b1, Creb3, Cxcl3, Ifng, Defb17,
Il33, Rnf41, Cxcl17, Prl7d1, Vegfb, Tgfbrap1, Prl8a7, Defb3, Tgfb3, Cnih4, Il5, Ccl20, Nradd, Casp8, Tnfsf11, Tnfsf13b, Jak1, Ccl27, Il6, Map3k7, Stat1, Il2, Il1a, Osmr, Il3,
Prl5a1, Ccl9, Ntf3, Nars1, Irak4, Il36rn, Tnfsf12, Cadm4, Ceacam1, Hsd17b7, Lefty1, Defb5, Ccl22, Trim37, Pik3r1, Ccdc88a, Prdm4, Pycard, Defb15, Il12a, Cd40lg, Tollip, Grin2b, Defb33, Il18,
Tlr9, Tlr5, Kitlg, Prl7a3, Prl, Ccl5, Ccl3, Prl4a1, Eng, Ebi3, Defb9, Ngfr, Myd88, Prl3d1l1, Gh1, Defb34, Cxcl10, Tnf, Tnfsf18, Usp15, Smad2, Eda, Ntrk1, Traf1, Nol3,
Trip6, Cklf, C3, Prlh, Rasl11b, Tgfb1, Prl2b1, Nes, Il12rb1, Il10, Dnaja3, Ccl4, Fermt2, Lif, Pf4, Cd300lf, Jak3, Spred1, Ccl7, Prl3d4, Defb11, Vegfd, Lifr, Il6st, Smad3,
Il9, Cxcl2, Ccl12, Ccl19, Tgfb2, Prl6a1, Tnfsf14, Cxcl1, Lefty2, Sh2b3, Traf2, Prl3c1, Stat4, Ccl1, Cd44, Amh, Vegfa, Il23r, Xcl1, Il34, Ifnl1, Faslg, Cx3cl1, Smurf1, Ccl2,
Ccl28, Il1rap, Traf5, Pgf, Tnfsf10, Csf1, C5, Fadd, Syk, Defb1, Grb2, Dab2ip, Tnfsf13, Cdh5, Csf3, Prl8a5, Il6r, Tslp, Fkbp1a, Tyk2, S100a14, Ctf2, Bex3, Defb38, Clcf1,
Defb14, Tnfsf15, Pibf1, Prl3b1, Il36a, Grem1, Plcg1, Ghsr, Msmp, Defb10, Epo, Ecm1, Cd70, Tgfbr3l, Siva1, Tgfbr2, Osm, Cflar, Tff2, Itgb3, Il1f10, Il11, Cx3cr1, Lta, Erap1,
Il36b, Gpr15lg, Sdcbp, Ccl11, Adam17, Tnfsf8, Zfp110, Stap1, Adam8, Pdcl3, Prl2a1, Ppbp, Smad7, Ccl24, Cxcl11, Tnfsf4, Ctf1, Prl8a9, Frs2, Tnfsf9, Snx25, Bdnf, Cntf, Defb4, Ccl21,
Casp3, Prl8a4, Defb37
